Organism: Homo sapiens
Source: Probes & Drugs

Targets (4):
- COQ8A (coenzyme Q8A): inhibitor; biochemical pActivity 5.98
- PIK3CD (phosphatidylinositol-4,5-bisphosphate 3-kinase catalytic subunit delta): inhibitor; biochemical pActivity 6.72
- PLK1 (polo like kinase 1): inhibitor; biochemical pActivity 6.09; cellular pActivity 7.77
- TAOK1 (TAO kinase 1): inhibitor; biochemical pActivity 5.84

Compound: GSK204559A
